Compound: [3H]AVP (HUMAN, MOUSE, RAT)
Species: Homo sapiens
Database: DGIdb

Targets (4):
- AVPR1A (arginine vasopressin receptor 1A): agonist; GuideToPharmacology
- AVPR1B (arginine vasopressin receptor 1B): agonist; GuideToPharmacology
- AVPR2 (arginine vasopressin receptor 2): agonist; GuideToPharmacology
- OXTR (oxytocin receptor): agonist; GuideToPharmacology
